# LCOR (ligand dependent nuclear receptor corepressor)

Organism: Homo sapiens
Source: RegNetwork

Targets (2):
- CDH1 (cadherin 1)
- CDKN1A (cyclin dependent kinase inhibitor 1A)
